Occipital encephalocele
Homo sapiens, Orphanet rare diseases and associated genes

Identifier: ORPHA:268823
Parent terms: is a Isolated encephalocele

Associated genes (1):
- DACT1 (dishevelled binding antagonist of beta catenin 1): disease-causing germline mutation(s), PMID:22610794
